Organism: Homo sapiens
Source: TransmiR v3, ChIP-seq

Level 1: binding at a predicted promoter (19):
hsa-mir-340, hsa-mir-1302-3, hsa-mir-6789, hsa-mir-4441, hsa-mir-4440, hsa-mir-2467, hsa-mir-4485, hsa-mir-6859-2, hsa-mir-6728, hsa-mir-6752, hsa-mir-7-3, hsa-mir-6835, hsa-mir-4793, hsa-mir-26a-1, hsa-mir-1302-10, hsa-mir-626, hsa-mir-1227, hsa-mir-5690, hsa-mir-12136

Level 2: binding at a promoter supported by high-throughput data (7):
- hsa-mir-6859-3
- hsa-mir-1253
- hsa-mir-4519
- hsa-mir-591
- hsa-mir-6512
- hsa-mir-2909
- hsa-mir-3680-1

Transcription factor: ZNF616 (zinc finger protein 616)
